GSX2 (GS homeobox 2)
Homo sapiens, ChEA3 tissue library, prostate

Content: genes co-expressed with the factor in samples of this tissue

Co-expressed genes (300):
RP11-168P6.2, RP11-399F4.1, SIGLEC21P, RP11-397G17.1, RPS26P30, DAO, RP11-421B23.2, OR5M5P, TRIAP1P1, ACTR6P1, ADIPOR1P1, TAAR5, BUD31P1, RP11-436P7.2, CTD-2356P16.6, RP11-404J24.1, RP11-1030E3.2, RP11-453D21.1, AC004159.1, RP11-118H4.3, KRTAP20-3, CLUHP1, CTSLP6, CARD18, C10orf120,
DEFB121, OR7H1P, TOMM22P3, KRTAP10-6, OR10P1, RP11-757O6.7, RPL22P22, OTOS, SOCS5P3, CUL1P1, RP11-91I11.1, PRR9, RP11-498M14.1, AC016908.1, YRDCP3, SS18L2P1, MTND4LP12, CTD-2008O4.1, RP11-23A22.1, KRTDAP, MTCO3P28, OR5D16, FGFR3P6, RPS26P55, RP11-174C7.1,
RP11-3L10.3, CTD-2552B11.3, CTC-360J11.5, RP11-158C21.3, RP11-375N15.1, RP1-31B8.1, BRIX1P1, RP5-998G20.1, SPCS2P1, REXO1L8P, DSG1, RP11-420H19.3, FAM25G, CTC-457E21.5, OR4C2P, RP11-348H3.5, GRPEL2P3, RP11-14C10.2, RP11-124D2.1, RP11-414H17.2, NDUFA5P5, AGGF1P7, KRTAP10-7, CTD-2651B20.4, ZNF736P11Y,
OR10X1, SMPD4P2, KRT27, OR5D14, RP11-240G22.1, AC012075.1, KIF18BP1, TRBV7-1, RP11-215I16.1, RP11-159H3.1, BNIP3P19, OR11H1, NTF6G, OR8I2, UBDP1, TXNP2, CTC-327F10.1, RP11-184C23.4, CTD-2623H2.7, RP11-745K9.2, RPL7AP73, KIR2DS2, GS1-466O4.3, WFDC9, RPS2P24,
RP11-558O12.1, OR2AM1P, KRTAP9-2, IGHVIII-2-1, RP11-21C4.4, COQ10BP2, RP11-272P10.3, RP11-81M19.3, FGF4, VN1R25P, RP11-583F24.5, RPL35AP18, COX6A1P3, RP11-380N8.6, OR2B3, VN1R69P, AC006022.4, RPS24P1, OR8J3, MTCO1P31, PPIAP27, SPRR1B, OR6T1, RP4-620E11.5, RP11-46D6.5,
SPRR1A, RP11-510I6.3, LELP1, RPL7P20, CIR1P3, AC096664.2, RP11-46P12.1, RPS3AP32, RP11-265D19.7, IL9, DUX4L19, CTD-2619J13.1, AC007326.9, C1QL2, IGKV1OR2-3, SPACA1, C22orf31, ATP5PDP3, KIR3DP1, OR8K3, IGKV2-14, OR10G6, LACTBL1, SC22CB-1E7.1, RP11-19P22.7,
AC011998.2, OR8D4, VN1R6P, RP11-368P15.1, CTC-457E21.4, SKP1P3, RP11-813B8.1, CTD-2194F4.2, KB-1410C5.4, RP11-204E4.4, TAF9P1, TAF9P2, RP11-1082I11.2, AP000244.11, RPL21P112, CICP13, KRTAP1-4, AF238380.8, KRTAP26-1, RP11-463J7.3, FTLP13, LGALS7, UGT2A3P7, OR1E2, LY6G6C,
TAAR9, RP11-401F2.2, OR6M2P, RP1-43O17.1, BPIFB3, EIF4A2P5, MAGEA13P, PRDX2P2, IGLV4-3, RP4-630C24.1, RP11-499P1.1, XTBD1P3, FGFR3P1, RP11-384D10.1, KIR3DS1, AC009541.1, SPINK6, DKKL1P1, CYP2A7P1, RP11-216P16.4, GARIN5B, UBL5P2, GNPATP, RP11-644F5.17, LGALS7B,
RP11-641A6.8, OR6C75, VN1R90P, OR2W4P, RP11-151H2.1, HMGB1P42, RP11-293F5.8, MTND2P38, ZNF971P, RSPH6A, OR6S1, RP11-548K12.7, CLUHP10, AC106901.1, LL22NC03-30E12.10, RP11-88H1.1, RFPL4AP7, CTD-2054H24.1, TRAV36DV7, MTCO3P16, RP11-816B4.1, RP11-498M14.2, RP11-583F24.7, LRIT2, RPS6P2,
OR5M13P, AC079767.3, CTD-3187F8.12, RPL31P57, IQCF2, OR4S2, RP11-344L13.1, CPA2, RP4-614C10.3, RP11-301G23.1, RP1-203C2.4, MTCO2P20, RP11-688D15.2, EIF5P2, FAM25BP, RP11-642D6.1, RP11-215A21.2, RPS4XP13, RP13-643D4.1, HMGB3P26, AF213884.1, FABP5P12, CKBP1, KRT6C, RP11-745I13.1,
CATSPERD, OR4D7P, DOCK11P1, OR5T3, RP1-137F1.3, VN2R3P, CALHM4, HMGN2P22, RP11-316M21.9, LLNLR-276E7.1, OR7E155P, RP11-824M15.3, RPL21P108, RP11-758I14.2, TAC3, RP11-756P10.7, RP1-85D24.2, ZDHHC20P2, AIMP1P2, RP4-555N2.4, SLC35G4, RP11-219I21.1, DUX4L18, RANP2, CABP5,
MTND1P6, PRELID3BP3, RP11-93H12.3, OR5T2, RPL23AP46, RP11-380D15.2, RP11-866E20.1, RP11-114H23.3, KCNA10, RP5-1136G13.1, IFNA16, OR1D2, RP11-167P22.5, RP11-578F21.10, MTND5P17, REG1CP, RP11-572H4.1, RP13-395E19.2, TRBV11-3, AF254982.2, VN1R38P, RP1-273P12.1, OR8K5, AC007908.1, RP11-443C10.3
